deoxyhypusine monooxygenase activity
Bos taurus, Gene Ontology annotations

Catalysis of the reaction: protein N6-(4-aminobutyl)-L-lysine + donor-H2 + O2 = protein N6-((R)-4-amino-2-hydroxybutyl)-L-lysine + acceptor + H2O.

Identifier: GO:0019135
Synonyms: deoxyhypusine hydroxylase activity
Parent terms: is a monooxygenase activity; is a oxidoreductase activity, acting on paired donors, with incorporation or reduction of molecular oxygen; is a catalytic activity, acting on a protein
Aspect: molecular function
Evidence codes: EXP inferred from experiment; IBA biological aspect of ancestor; IEA electronic annotation

Genes annotated directly (1):
- DOHH (deoxyhypusine hydroxylase): enables, EXP PMID:17391984; IEA; IBA
